Relations of Homo sapiens RBBP6 in curated interaction databases, through Pathway Commons

RBBP6 interacts with ACIN1 (BioGRID) [PMID 32460013]; ACOT13 (IntAct/BioGRID) [PMID 18230642, 18624398]; ACTC1 (BioGRID) [PMID 30890647]; AGO2 (BioGRID) [PMID 36528617]; ANAPC16 (BioGRID/HPRD) [PMID 18851979]; ANKRD50 (BioGRID) [PMID 33961781]; APOH (IntAct/BioGRID) [PMID 18230642, 18624398]; ASGR1 (IntAct/BioGRID) [PMID 18230642, 18624398]; ATG16L1 (BioGRID) [PMID 30196744]; ATIC (BioGRID) [PMID 22939629]; BCAR1 (BioGRID) [PMID 33001583]; BCLAF1 (BioGRID) [PMID 32460013]; BRD3 (BioGRID) [PMID 31753913]; BRD4 (BioGRID) [PMID 32416067, 35987950]; CAPZA2 (IntAct/BioGRID) [PMID 18230642, 18624398, 26496610]; CAPZB (BioGRID) [PMID 35271311]; CASK (BioGRID) [PMID 30217970]; CBX3 (BioGRID) [PMID 34079125]; CCNF (BioGRID) [PMID 36114006]; CCP110 (IntAct) [PMID 35709258]; CD81 (BioGRID/HPRD) [PMID 18851979]; CDC5L (BioGRID) [PMID 29395067]; CDX1 (IntAct/BioGRID) [PMID 28514442, 33961781]; CHD4 (BioGRID) [PMID 32744500]; CIAO1 (BioGRID) [PMID 37689310].
RBBP6 interacts with CIT (BioGRID) [PMID 31586073]; CLK1 (BioGRID) [PMID 26167880]; CLK2 (IntAct/BioGRID) [PMID 23602568, 28514442, 32460013, 33961781]; CLK3 (IntAct/BioGRID) [PMID 23602568, 28514442, 32460013, 33961781]; CLK4 (BioGRID) [PMID 32460013]; CPSF1 (BioGRID) [PMID 25319826, 29395067]; CPSF2 (BioGRID) [PMID 25319826]; CPSF3 (IntAct/BioGRID) [PMID 35177536]; CPSF4 (BioGRID) [PMID 25319826]; CPSF6 (IntAct/BioGRID) [PMID 28514442, 32460013, 35271311]; CSTF2 (BioGRID) [PMID 25319826]; CSTF3 (BioGRID) [PMID 25319826]; CUL1 (IntAct/BioGRID) [PMID 21145461]; CUL3 (BioGRID) [PMID 35563538]; DCAF4 (BioGRID) [PMID 37689310]; DDX23 (BioGRID) [PMID 34079125]; DDX24 (BioGRID) [PMID 26344197]; DDX27 (BioGRID) [PMID 26344197]; DHX40 (BioGRID) [PMID 34079125]; DHX8 (BioGRID) [PMID 34079125]; DOT1L (BioGRID) [PMID 35850772]; EED (BioGRID) [PMID 37689310]; EIF4A3 (BioGRID) [PMID 32460013]; EIF4ENIF1 (BioGRID) [PMID 34133714]; EP300 (BioGRID) [PMID 33742100].
RBBP6 interacts with EPRS1 (BioGRID) [PMID 32460013]; ERLEC1 (BioGRID) [PMID 33961781]; ESR1 (IntAct/BioGRID) [PMID 20184719, 31527615]; ESR2 (BioGRID) [PMID 29509190]; ETS1 (BioGRID/HPRD) [PMID 18851979]; EVA1C (BioGRID/HPRD) [PMID 18851979]; EWSR1 (BioGRID) [PMID 24999758]; EZH1 (BioGRID) [PMID 33961781]; EZH2 (BioGRID) [PMID 27634302]; FAAP24 (IntAct/BioGRID) [PMID 27107012]; FANCD2 (BioGRID) [PMID 31180492]; FBXO7 (IntAct/BioGRID) [PMID 18230642, 18624398]; FBXW8 (BioGRID) [PMID 31343991]; FMR1 (BioGRID) [PMID 32460013]; FOLR1 (BioGRID) [PMID 34185411]; FOXO1 (BioGRID) [PMID 36964488]; GABARAPL1 (IntAct) [PMID 20562859]; GCN1 (HPRD) [PMID 18851979]; GLDC (BioGRID) [PMID 34244482]; GLUL (IntAct/BioGRID) [PMID 18230642, 18624398]; GRB2 (IntAct/BioGRID) [PMID 20936779, 21706016]; GSPT2 (IntAct/BioGRID) [PMID 28514442]; H2AJ (BioGRID) [PMID 33961781]; H4C1 (BioGRID) [PMID 30804502]; H4C11 (BioGRID) [PMID 30804502].
RBBP6 interacts with H4C12 (BioGRID) [PMID 30804502]; H4C13 (BioGRID) [PMID 30804502]; H4C14 (BioGRID) [PMID 30804502]; H4C15 (BioGRID) [PMID 30804502]; H4C16 (BioGRID) [PMID 30804502]; H4C2 (BioGRID) [PMID 30804502]; H4C3 (BioGRID) [PMID 30804502]; H4C4 (BioGRID) [PMID 30804502]; H4C5 (BioGRID) [PMID 30804502]; H4C6 (BioGRID) [PMID 30804502]; H4C8 (BioGRID) [PMID 30804502]; H4C9 (BioGRID) [PMID 30804502]; HECW2 (BioGRID) [PMID 24163370]; HNRNPC (BioGRID) [PMID 33961781]; HNRNPUL2 (BioGRID) [PMID 33961781]; HP (IntAct/BioGRID) [PMID 18230642, 18624398]; HSF2 (IntAct/BioGRID) [PMID 26496610]; HSPA4 (BioGRID) [PMID 22130672]; JUN (IntAct) [PMID 25609649]; KHDRBS3 (IntAct/BioGRID) [PMID 18230642, 18624398]; KIF20A (BioGRID) [PMID 31586073]; KLC3 (IntAct/BioGRID) [PMID 26496610]; KMT2E (BioGRID) [PMID 26678539]; LARP4B (BioGRID) [PMID 33961781]; LINC00305 (BioGRID/HPRD) [PMID 18851979].
RBBP6 interacts with LLGL2 (IntAct/BioGRID) [PMID 26496610]; LRCH4 (BioGRID) [PMID 18851979]; LRRK2 (IntAct) [PMID 23075850]; LUC7L (BioGRID) [PMID 26186194]; MAD2L2 (IntAct/BioGRID) [PMID 18230642, 18624398]; MAGEB2 (BioGRID) [PMID 33961781]; MAP1LC3A (IntAct) [PMID 20562859]; MAPKAPK2 (BioGRID) [PMID 33961781]; MDM2 (IntAct/DIP/BioGRID) [PMID 17470788, 24124579, 29369481]; MEN1 (BioGRID) [PMID 35850772]; MIR19A (BioGRID) [PMID 28431233]; MIR19B1 (BioGRID) [PMID 28431233]; MMS19 (BioGRID) [PMID 22678362]; MYC (BioGRID) [PMID 35013218]; MYCN (BioGRID) [PMID 35013218]; MZT1 (IntAct/BioGRID) [PMID 26496610]; NAA40 (BioGRID) [PMID 33916271]; NBR1 (BioGRID) [PMID 33545068]; NCBP2 (BioGRID) [PMID 29395067]; NCOA1 (BioGRID) [PMID 16051665, 20184719]; NDUFB9 (IntAct/BioGRID) [PMID 18230642, 18624398]; NDUFV1 (IntAct) [PMID 32814053]; NEK6 (BioGRID) [PMID 20873783]; NFKBIA (BioGRID) [PMID 31685801]; NIFK (BioGRID) [PMID 26186194].
RBBP6 interacts with NLE1 (BioGRID) [PMID 37689310]; NLRP2 (IntAct/BioGRID) [PMID 26496610]; NR1H3 (HPRD) [PMID 18851979]; NR2C2 (BioGRID) [PMID 30463901]; NUBP2 (BioGRID) [PMID 22939629]; NUDT21 (BioGRID) [PMID 32460013]; NUP43 (BioGRID) [PMID 37689310]; NUP50 (BioGRID) [PMID 34079125]; PABPC5 (BioGRID) [PMID 33961781]; PCBP1 (BioGRID) [PMID 27684187]; PCNA (IntAct/BioGRID) [PMID 26496610]; PIAS1 (IntAct/BioGRID) [PMID 18230642, 18624398]; PLG (IntAct/BioGRID) [PMID 18230642, 18624398]; PNN (IntAct/BioGRID) [PMID 28514442, 32460013, 33961781]; POLR2D (IntAct) [PMID 18230642, 18624398]; POTEI (BioGRID) [PMID 33961781]; PPIG (BioGRID) [PMID 32460013]; PPP5C (IntAct/BioGRID) [PMID 26496610]; PRC1 (BioGRID) [PMID 31586073]; PRPF19 (BioGRID) [PMID 32460013]; PRPF8 (BioGRID) [PMID 32460013]; PSME1 (BioGRID) [PMID 22939629]; PURG (BioGRID) [PMID 33961781]; RAD18 (BioGRID) [PMID 31076518]; RB1 (BioGRID) [PMID 9010216].
RBBP6 interacts with RBM34 (BioGRID) [PMID 26344197]; RBM4 (IntAct/BioGRID) [PMID 28514442]; RBP4 (BioGRID) [PMID 18624398]; RC3H2 (BioGRID) [PMID 30209976]; RCC1L (IntAct/BioGRID) [PMID 18230642, 18624398]; RHOBTB1 (BioGRID) [PMID 31871319]; RIGI (BioGRID) [PMID 32513696]; RNF113A (BioGRID) [PMID 35819319]; RNF4 (BioGRID) [PMID 29180619]; RNPS1 (BioGRID) [PMID 33961781]; RPS14 (BioGRID/HPRD) [PMID 18851979]; SAP18 (BioGRID) [PMID 32460013, 33961781]; SERINC5 (BioGRID) [PMID 35474067]; SF3A1 (BioGRID) [PMID 35271311]; SLFN11 (BioGRID) [PMID 33536335]; SMAD3 (IntAct/BioGRID) [PMID 26496610]; SMN1 (IntAct/BioGRID) [PMID 18230642, 18624398]; SMN2 (IntAct/BioGRID) [PMID 18230642, 18624398]; SNRNP40 (BioGRID) [PMID 37689310]; SNRNP70 (BioGRID) [PMID 29802200]; SNRPA (BioGRID) [PMID 35271311]; SNRPB (BioGRID) [PMID 35271311]; SNRPC (BioGRID) [PMID 35271311]; SOD1 (IntAct) [PMID 26496610]; SON (BioGRID) [PMID 32460013].
RBBP6 interacts with SP7 (IntAct/BioGRID) [PMID 35140242]; SPP1 (BioGRID) [PMID 22779921]; SRPK2 (IntAct/BioGRID) [PMID 23602568, 32460013, 33961781]; SRRM2 (BioGRID) [PMID 32460013]; SRSF3 (BioGRID) [PMID 33961781]; SRSF4 (BioGRID) [PMID 33961781]; SRSF6 (BioGRID) [PMID 33961781]; SRSF7 (IntAct/BioGRID) [PMID 18230642, 18624398, 33961781]; SSRP1 (BioGRID) [PMID 35271311]; TBK1 (BioGRID) [PMID 37506885]; TERF2IP (BioGRID) [PMID 34079125]; TFCP2 (IntAct) [PMID 20195357]; TFIP11 (BioGRID) [PMID 34133714]; THOC1 (BioGRID) [PMID 29395067]; THRAP3 (BioGRID) [PMID 32460013]; TIPARP (BioGRID) [PMID 35439318]; TLE3 (BioGRID) [PMID 37689310]; TNIP2 (BioGRID) [PMID 27609421]; TOP1 (BioGRID) [PMID 35271311]; TP53 (BioGRID) [PMID 9010216]; TPT1 (IntAct/BioGRID) [PMID 18230642, 18624398]; TRA2A (IntAct/BioGRID) [PMID 26186194, 28514442, 33961781]; TRIM37 (BioGRID) [PMID 32908313]; TRIM67 (BioGRID) [PMID 36215168]; TRPC4AP (IntAct/BioGRID) [PMID 28514442, 33961781].
RBBP6 interacts with UBE2I (IntAct/BioGRID) [PMID 18230642, 18624398]; UFM1 (BioGRID) [PMID 26344197]; UPF3B (HPRD) [PMID 18851979]; VAV2 (IntAct/BioGRID) [PMID 18654987]; VIRMA (BioGRID) [PMID 29507755]; WFS1 (IntAct) [PMID 32814053]; WWP1 (BioGRID) [PMID 32460013]; XRCC6 (BioGRID) [PMID 30585729]; YBX1 (BioGRID/HPRD) [PMID 18851979]; YES1 (BioGRID) [PMID 33961781]; YTHDC1 (BioGRID) [PMID 32460013]; ZBTB38 (BioGRID) [PMID 18851979, 24726359]; ZC3H18 (IntAct/BioGRID) [PMID 28514442, 29298432, 33961781]; ZCCHC10 (BioGRID) [PMID 33961781]; ZFYVE9 (IntAct/BioGRID/HPRD) [PMID 15231748]; ZNF346 (BioGRID) [PMID 33961781]; ZNF576 (IntAct/BioGRID) [PMID 28514442, 33961781]; ZRANB1 (BioGRID) [PMID 35944360].